lysosome organization
Xenopus tropicalis, Gene Ontology annotations

A process that is carried out at the cellular level which results in the assembly, arrangement of constituent parts, or disassembly of a lysosome. A lysosome is a cytoplasmic, membrane-bounded organelle that is found in most animal cells and that contains a variety of hydrolases.

Identifier: GO:0007040
Synonyms: lysosome organisation
Parent terms: is a lytic vacuole organization
Child terms with annotated genes: phagolysosome assembly (7)
Aspect: biological process
Evidence codes: IBA biological aspect of ancestor; IEA electronic annotation; ISS sequence or structural similarity

Genes annotated directly (5):
- aktip (AKT interacting protein): acts upstream of or within, ISS
- cln3 (ceroid-lipofuscinosis, neuronal 3): acts upstream of or within, IEA
- lamtor1 (late endosomal/lysosomal adaptor, MAPK and MTOR activator 1): acts upstream of or within, IEA; ISS
- lyset (lysosomal enzyme trafficking factor): acts upstream of or within, ISS
- zfyve26 (zinc finger FYVE-type containing 26): acts upstream of or within, IEA

Genes annotated directly: involved in, IBA (11):
- fhip1b (FHF complex subunit HOOK interacting protein 1B)
- tfeb (transcription factor EB)
- snapin (SNAP-associated protein)
- cln5 (CLN5, intracellular trafficking protein)
- mfsd8 (major facilitator superfamily domain containing 8)
- gaa (alpha glucosidase)
- vps18 (VPS18, CORVET/HOPS core subunit)
- clvs1 (clavesin 1)
- cln6 (CLN6, transmembrane ER protein)
- lyst (lysosomal trafficking regulator)
- clvs2 (clavesin 2)

Further genes annotated to more specific terms (7):
- pikfyve (phosphoinositide kinase, FYVE finger containing)
- srpx (sushi repeat containing protein X-linked)
- rab34 (RAB34, member RAS oncogene family)
- rab32 (RAB32, member RAS oncogene family)
- rab7a (RAB7A, member RAS oncogene family)
- chrna2 (cholinergic receptor, nicotinic alpha 2)
- rab38 (RAB38, member RAS oncogene family)
